Organism: Drosophila melanogaster
Source: Gene Ontology annotations
Aspect: biological process
Evidence codes: ISS sequence or structural similarity

Genes annotated directly: involved in, ISS (5):
CG7322, Sodh1, Had2, Akr1B, Had1

GO term: D-glucuronate catabolic process
The chemical reactions and pathways resulting in the breakdown of D-glucuronate, the D-enantiomer of glucuronate.
Identifier: GO:0042840
Synonyms: D-glucuronate breakdown; D-glucuronate catabolism; D-glucuronate degradation
Parent terms: is a glucuronate catabolic process
